SP3 (Sp3 transcription factor) (part 4 of 4)
Homo sapiens, UniBind robust binding sites

Method: ChIP-seq peaks with a well-placed motif match, within 1000 bases of a transcription start site; from most of the collection's experiments

Genes with a site, most supported first, continued:
RPL37 OXCT1 ENSG00000248668 RIMOC1 FBXO4 GHR ENSG00000177738 ENSG00000251131 ZBTB35 NIM1K HMGCS1 TMEM267 AC114956.3 C5orf34 AC114956.1 PAIP1 NNT ENSG00000248092 MRPS30 MRPS30-DT EMB PARP8 PELO ITGA1 ITGA2
ITGA2-AS1 MOCS2 MOCS2-DT ENSG00000249069 GPX8 CDC20B MIR449C MCIDAS CCNO CCNO-DT MTREX DHX29 IL6ST IL6ST-DT ENSG00000248727 SETD9 AC008937.1 GPBP1 ENSG00000289152 ACTBL2 PLK2 PDE4D PDE4D-AS1 ELOVL7 ERCC8
NDUFAF2 SMIM15 ENSG00000251279 ZSWIM6 ENSG00000288936 KIF2A ENSG00000288643 DIMT1 NLN SGTB ERBIN ENSG00000269961 SREK1 AC025442.1 MAST4 CENPH ENSG00000280187 KGD4 AK6 RAD17 TAF9 MARVELD2 BDP1 MAP1B ENSG00000285804
MRPS27 PTCD2 TNPO1 ENSG00000249085 LOC340090 ANKRA2 UTP15 ARHGEF28 HEXB NSA2 GFM2 GCNT4 CERT1 POLK POC5 SV2C ENSG00000248127 F2R ENSG00000225407 F2RL1 ENSG00000289924 AGGF1 ENSG00000285000 ZBED3 ZBED3-AS1
PDE8B WDR41 TBCA LHFPL2 TENT2 MTX3 SERINC5 ENSG00000288741 ANKRD34B MSH3 DHFR CKMT2 ZCCHC9 CKMT2-AS1 SSBP2 AC026726.1 ATG10 RPS23 XRCC4 TMEM167A COX7C RASA1 ENSG00000289462 TMEM161B TMEM161B-DT
CETN3 CETN3-AS1 LYSMD3 AC123595.1 AC123595.2 ARRDC3-AS1 NR2F1 MIR2277 ENSG00000287180 ARB2A ARB2A-DT MCTP1 ARSK SKIC3 RFESD RHOBTB3 AC008840.1 PCSK1 CAST LNPEP AC009126.1 RGMB RGMB-AS1 CHD1 LOC100289230
ST8SIA4 ENSG00000289912 SLCO4C1 PAM GIN1 PPIP5K2 MACIR PJA2 MAN2A1 SLC25A46 TSLP CAMK4 STARD4 STARD4-AS1 NREP ENSG00000224032 SNORA13 EPB41L4A EPB41L4A-DT APC REEP5 DCP2 YTHDC2 KCNN2 TRIM36
PGGT1B AC008494.3 FEM1C TMED7 TMED7-TICAM2 SEMA6A SEMA6A-AS2 DTWD2 TNFAIP8 HSD17B4 LOX SNCAIP ENSG00000272139 SNX2 SNX24 ENSG00000249996 PRDM6 PRDM6-AS1 CEP120 CSNK1G3 ENSG00000288766 GRAMD2B ALDH7A1 PHAX MARCHF3
PRRC1 SLC12A2 SLC12A2-DT FBN2 ISOC1 ENSG00000249421 CHSY3 LYRM7 CDC42SE2 RAPGEF6 FNIP1 ENSG00000273217 ENSG00000279584 ACSL6 ENSG00000231585 ENSG00000281938 P4HA2 SLC22A4 SLC22A5 MIR3936HG IRF1 AFF4 AFF4-DT ZCCHC10 ENSG00000287054
HSPA4 ENSG00000279691 AC113410.4 C5orf15 TCF7 PPP2CA MIR3661 ENSG00000270177 ENSG00000272772 CDKL3 UBE2B ENSG00000273345 JADE2 SEC24A SAR1B CAMLG DDX46 TXNDC15 PCBD2 ENSG00000279799 NEUROG1 ENSG00000164616 SMAD5 ENSG00000275646 FAM13B
ENSG00000246323 BRD8 KIF20A CDC23 CDC25C ENSG00000120709 KDM3B EGR1 ENSG00000289267 ETF1 ENSG00000289155 CTNNA1 CTNNA1-AS1 SIL1 ENSG00000280987 SNHG4 SPATA24 UBE2D2 CXXC5 CXXC5-AS1 PSD2 NRG2 CYSTM1 HBEGF ANKHD1
ANKHD1-DT ANKHD1-EIF4EBP3 APBB3 SLC35A4 MIR6831 TMCO6 WDR55 PCDHAC1 PCDHAC2 AC010223.1 ENSG00000288892 TAF7 ENSG00000288095 DIAPH1 ENSG00000228737 RELL2 HDAC3 FCHSD1 ARAP3 ENSG00000289478 DELE1 RNF14 LINC01844 ARHGAP26 NR3C1
YIPF5 KCTD16 PRELID2 RBM27 RBM27-POU4F3 TCERG1 STK32A ENSG00000250343 DPYSL3 JAKMIP2 SPINK9 FBXO38 ENSG00000247199 ADRB2 ABLIM3 PCYOX1L ENSG00000253618 SLC26A2 CSF1R TCOF1 RPS14 ENSG00000254333 RBM22 SMIM3 TNIP1
ENSG00000289970 GM2A ATOX1 G3BP1 LOC100652758 MFAP3 FAM114A2 SAP30L SAP30L-AS1 HAND1 LARP1 CNOT8 FAXDC2 GEMIN5 HAVCR2 MED7 CYFIP2 ENSG00000253653 NIPAL4 ENSG00000285868 ADAM19 LSM11 CLINT1 IL12B ENSG00000249738
ADRA1B PWWP2A CCNJL PTTG1 CCNG1 ENSG00000254186 MAT2B WWC1 PANK3 NPM1 MIR3912 FGF18 UBTD2 NEURL1B DUSP1 LOC105377730 ERGIC1 RPL26L1 RPL26L1-AS1 ATP6V0E1 CREBRF BNIP1 ENSG00000253172 ENSG00000251670 MIR4634
HRH2 AC139493.2 KIAA1191 NOP16 HIGD2A FAF2 RNF44 CDHR2 GPRIN1 SNCB EIF4E1B TSPAN17 UNC5A UIMC1 FGFR4 NSD1 RAB24 PRELID1 MXD3 GRK6 DBN1 PDLIM7 DDX41 B4GALT7 NHP2
ENSG00000289726 HNRNPAB ENSG00000289390 PHYKPL ZNF354A ZNF354C RUFY1 CANX MAML1 MGAT4B MRNIP MRNIP-DT RNF130 GFPT2 CNOT6 FLT4 MGAT1 ENSG00000280161 ZFP62 LINC01962 ENSG00000250222 ENSG00000233937 DUSP22 ENSG00000287265 IRF4
EXOC2 ENSG00000271727 FOXQ1 FOXF2 NQO2 NQO2-AS1 RIPK1 ENSG00000272277 BPHL TUBB2A TUBB2B PSMG4 SLC22A23 ENSG00000270504 AL138831.2 ENSG00000288904 ECI2 ECI2-DT AL136309.4 CDYL CDYL-AS1 RPP40 LYRM4-AS1 PPP1R3G FARS2
LYRM4 AL031123.2 RREB1 AL139095.5 SSR1 RIOK1 CAGE1 DSP DSP-AS1 SNRNP48 BMP6 TXNDC5 BLOC1S5 BLOC1S5-TXNDC5 EEF1E1 LOC105374910 ENSG00000265818 SLC35B3 ENSG00000285219 TFAP2A-AS2 TFAP2A PAK1IP1 C6orf52 TMEM14C TMEM14B
TMEM14B-DT ENSG00000272162 MAK SYCP2L SMIM13 TMEM170B HIVEP1 PHACTR1 ENSG00000145979 ENSG00000289257 GFOD1 NOL7 ENSG00000261071 MCUR1 CD83 ENSG00000285639 AL353152.2 JARID2 ENSG00000271888 JARID2-AS1 MYLIP GMPR FAM8A1 ENSG00000286885 NUP153
ENSG00000272269 TPMT KDM1B DEK MBOAT1 ENSG00000227803 CDKAL1 MRS2 TDP2 ACOT13 C6orf62 LINC02828 ENSG00000288851 CARMIL1 TRIM38 LINC02980 H4C1 H4C2 H3C2 H1-4 ENSG00000291338 H2BC6 ENSG00000283064 H4C4 H4C8
ENSG00000289447 BTN2A2 BTN2A3P HMGN4 ABT1 ZNF322 H2BC11 H2BC12 MIR3143 H2AC12 ENSG00000290009 ZNF204P ZNF391 ZNF184 AL021918.5 H2BC13 H2AC13 H4C11 H2BC15 H2AC15 ZKSCAN8 ENSG00000226314 ZSCAN9 PGBD1 ZSCAN31
ENSG00000289467 ENSG00000290051 ZKSCAN3 SCAND3 SCAND3-AS1 ENSG00000287279 TRIM27 GABBR1 HLA-F ENSG00000225864 HLA-F-AS1 ENSG00000227758 ENSG00000273340 AL645939.4 AL645939.5 POLR1H POLR1HASP ENSG00000278773 TRIM15 TRIM26 PRR3 GNL1 ABCF1 ENSG00000290047 MRPS18B
PPP1R10 ATAT1 C6orf136 PPP1R18 NRM MDC1 TUBB FLOT1 ENSG00000272273 DDR1 VARS2 TCF19 CCHCR1 HCG27 AL662844.4 HLA-C ENSG00000288813 MICA ENSG00000288587 MICB MICB-DT NFKBIL1 ATP6V1G2 ATP6V1G2-DDX39B PRRC2A
ENSG00000289375 APOM BAG6 C6orf47 CSNK2B GPANK1 ENSG00000263020 ABHD16A DDAH2 CLIC1 LSM2 HSPA1B ENSG00000289829 NEU1 C2 ZBTB12 SKIC2 NELFE WHR1 DXO TNXB ATF6B PRRT1 PPT2 PPT2-EGFL8
LOC100507547 ENSG00000285085 RNF5 AGPAT1 PBX2 GPSM3 TAP2 ENSG00000250264 TAP1 PSMB9 LINC03219 ENSG00000289559 BRD2 RPL32P1 HLA-DPA1 SLC39A7 RNY4P10 RXRB HSD17B8 HCG25 ENSG00000289975 B3GALT4 RGL2 ENSG00000289100 TAPBP
ZBTB22 DAXX KIFC1 PHF1 CUTA ZBTB9 ENSG00000274259 BAK1 ITPR3 UQCC2 LEMD2 GRM4 HMGA1 ENSG00000288879 SMIM29 SMIM29-AS1 NUDT3 RPS10 RPS10-NUDT3 PACSIN1 ILRUN ILRUN-AS1 SNRPC ANKS1A ZNF76
PPARD FANCE TEAD3 FKBP5 CLPSL2 LHFPL5 SRPK1 MAPK14 MAPK13 BRPF3 ENSG00000246982 CPNE5 PPIL1 C6orf89 MTCH1 PIM1 TBC1D22B TMEM217 TMEM217B RNF8 CMTR1 ZFAND3 ZFAND3-DT GLO1 SAYSD1
KCNK5 KIF6 MOCS1 TUBBP9 NFYA OARD1 FOXP4 FOXP4-AS1 TFEB ENSG00000124593 FRS3 PRICKLE4 TOMM6 USP49 BYSL MED20 ENSG00000288721 CCND3 TAF8 C6orf132 MRPS10 TRERF1 UBR2 BICRAL CNPY3
ENSG00000287825 GNMT PPP2R5D PPP2R5D-DT KLHDC3 MEA1 CUL7 MRPL2 KLC4 SRF CUL9 CRIP3 ZNF318 ENSG00000287055 ABCC10 DLK2 TJAP1 POLR1C LRRC73 YIPF3 XPO5 POLH RSPH9 VEGFA AL136131.3
SCIRT TMEM63B MRPL14 SLC29A1 HSP90AB1 SLC35B2 NFKBIE CDC5L SUPT3H CLIC5 ENPP5 RCAN2 RCAN2-DT CYP39A1 SLC25A27 PLA2G7 TNFRSF21 CD2AP ENSG00000270761 ENSG00000164393 CENPQ MMUT MCM3 EFHC1 FBXO9
LOC128031835 GCLC SACK1B HMGCLL1 DST BEND6 KIAA1586 ZNF451 BAG2 ENSG00000226803 RAB23 LINC00680 LOC101927293 ENSG00000283352 PTP4A1 AL135905.1 LOC128125822 LMBRD1 COL19A1 FAM135A FAM135A-AS1 SDHAF4 SMAP1 OGFRL1 LINC00472
RIMS1 KHDC1 EEF1A1 SLC17A5 CDC50A TMEM30A-DT SENP6 HMGN3 HMGN3-AS1 LCA5 AL391840.3 ELOVL4 LOC124901351 TTK BCKDHB TENT5A TPBG ENSG00000286875 UBE3D DOP1A PRSS35 SNAP91 TBX18 ZNF292 LOC124901355
ENSG00000111850 ENSG00000213204 CFAP206 SLC35A1 CNR1 RNGTT ENSG00000280277 ENSG00000289931 PNRC1 PNRC1-DT PM20D2 PM20D2-AS1 RRAGD ANKRD6 CASP8AP2 BACH2 ENSG00000260271 MAP3K7 EPHA7 ENSG00000289081 MANEA MANEA-DT UFL1 ENSG00000233797 KLHL32
MMS22L MIR2113HG POU3F2 USP45 SIM1 ASCC3 ENSG00000260000 GRIK2 HACE1 ENSG00000271099 POPDC1 POPDC1-AS1 PRDM1 ATG5 MTRES1 BEND3 PDSS2 SOBP SEC63 ENSG00000272476 AFG1L ENSG00000287044 SESN1 CEP57L1 MICAL1
ZBTB24 ZBTB24-DT FIG4 AK9 WASF1 CDC40 CDK19 AMD1 GTF3C6 RPF2 REV3L TRAF3IP2-AS1 FYN FYN-DT HDAC2 ENSG00000228624 NT5DC1 LOC124901385 DSE RWDD1 ENSG00000289304 KPNA5 RFX6 DCBLD1 GOPC
NUS1 ENSG00000289372 CEP85L MCM9 AL137009.1 HSF2 SERINC1 PKIB ENSG00000279114 RNF217 HDDC2 HEY2 HEY2-AS1 NCOA7 HINT3 CENPW RNF146 ARHGAP18 L3MBTL3 SAMD3 TMEM200A AKAP7 ENPP1 STX7 SLC18B1
RPS12 SNORD101 EYA4 ENSG00000223586 TBPL1 LOC128092253 SGK1 AHI1 AHI1-DT MTFR2 PEX7 IFNGR1 HEBP2 ENSG00000215878 LOC124900217 CCDC28A CCDC28A-AS1 REPS1 ABRACL HECA ENSG00000234147 HIVEP2 ENSG00000232618 AIG1 ENSG00000229017
PEX3 ADAT2 RNA5SP221 PLAGL1 SF3B5 STX11 UTRN FBXO30 EPM2A-DT SHPRH ADGB ADGB-DT SAMD5 UST TAB2 PPIL4 GINM1 LATS1 LOC645967 NUP43 PCMT1 RAET1G ULBP2 ULBP1 RAET1K
ULBP3 PPP1R14C AKAP12 DCPH1 RMND1 SYNE1 MTRF1L RGS17 CNKSR3 LOC101928868 ENSG00000288520 SCAF8 TIAM2 TFB1M ARID1B TMEM242 ENSG00000271040 AL117344.2 SERAC1 GTF2H5 TMEM181 DYNLT1 EZR LINC02901 SOD2
WTAP MRPL18 TCP1 MAP3K4 MAP3K4-AS1 PACRG PRKN ENSG00000112541 MPC1 ENSG00000261420 RPS6KA2 RNASET2 ENSG00000249141 CEP43 Z94721.1 ENSG00000272980 Z94721.3 AFDN LINC01558 SMOC2 WDR27 C6orf120 ENSG00000285733 PHF10 AL354892.1
ERMARD DYNLT2 LOC102724511 LOC105378153 FAM120B PSMB1 TBP PDCD2 FAM20C AC093627.3 LOC105375118 PDGFA PDGFA-DT DNAAF5 PRKAR1B GET4 COX19 AC073957.2 CHLSN ZFAND2A ZFAND2A-DT MICALL2 ENSG00000225981 INTS1 MAFK
PSMG3 PSMG3-AS1 ELFN1 NUDT1 MRM2 ENSG00000286192 SNX8 CHST12 BRAT1 IQCE TTYH3 GNA12 SDK1 AP5Z1 RADIL RNF216P1 WIPI2 SLC29A4 LINC02983 ENSG00000273084 FBXL18 ACTB AC006483.2 RNF216 AIMP2
PMS2 EIF2AK1 AC004895.1 USP42 CYTH3 FAM220A SMIM10L3 RAC1 GRID2IP ZDHHC4 ZNF316 ENSG00000290835 C1GALT1 MIOS ENSG00000272894 RPA3 UMAD1 ENSG00000283549 GLCCI1 ICA1 ENSG00000229970 ENSG00000244239 PHF14 VWDE ARL4A
ETV1 ANKMY2 BZW2 TSPAN13 AHR LOC101927609 ENSG00000283321 HDAC9 TWIST1 AC003986.3 POLR1F ITGB8 ITGB8-AS1 SP4 ENSG00000290069 DNAH11 CDCA7L SNHG26 HYCC1 KLHL7 ENSG00000230658 MALSU1 IGF2BP3 TRA2A CCDC126
FAM221A AC006026.3 PALS2 GSDME OSBPL3 SPMIP4 ENSG00000290106 ENSG00000288962 NFE2L3 CBX3 HNRNPA2B1 SNX10 SNX10-AS1 LINC02981 SKAP2 HOXA1 HOTAIRM1 ENSG00000276528 HOXA4 HOXA6 HOXA10 HOXA10-HOXA9 TAX1BP1 TAX1BP1-AS1 CPVL
CHN2 AC004593.2 PRR15 ENSG00000223813 PLEKHA8 ZNRF2 GGCT MINDY4 ENSG00000237004 FKBP9 BBS9 RP9 ENSG00000228015 BMPER HERPUD2 HERPUD2-AS1 SEPTIN7 SEPTIN7-DT EEPD1 MATCAP2 ANLN STARD3NL ENSG00000231916 AMPH RALA
AC004837.4 CDK13 ENSG00000259826 GLI3 C7orf25 PSMA2 MRPL32 ENSG00000256646 HECW1 AC005537.1 MRPS24 URGCP URGCP-MRPS24 UBE2D4 POLR2J4 ENSG00000273432 ENSG00000290872 LINC00957 ENSG00000285596 ENSG00000290758 DBNL ENSG00000288746 POLM POLD2 YKT6
OGDH PPIA H2AZ2 H2AZ2-DT PURB AC004854.2 SNHG15 CCM2 NACAD FASTKD4 HUS1 UPP1 COBL ENSG00000218586 EGFR LANCL2 VOPP1 ENSG00000223475 MRPS17 LOC650226 ZNF680 ZNF273 ENSG00000239985 CCT6A3P ENSG00000289108
ENSG00000282381 ZNF92 CCT6P1 LINC03006 CCT6A2P ENSG00000272693 VKORC1L1 GUSB ASL CRCP ENSG00000290090 LINC00174 LINC03011 RABGEF1P1 KCTD7 ENSG00000284461 LOC100996437 RABGEF1 AC027644.3 ENSG00000289177 GTF2IRD1P1 TMEM248 TYW1 ENSG00000291153 PMS2P4
AUTS2 CT66 TYW1B POM121 AC211476.2 FZD9 BAZ1B BCL7B TBL2 VPS37D BUD23 DNAJC30 ENSG00000225969 ABHD11 CLDN3 METTL27 RFC2 GTF2IRD1 GTF2I ENSG00000277072 ENSG00000289346 ENSG00000290833 RCC1L GTF2IRD2B HIP1
RHBDD2 POR MIR4651 TMEM120A HSPB1 ENSG00000289059 YWHAG ZP3 UPK3B CCDC146 ENSG00000214439 ENSG00000291121 GSAP ENSG00000273341 PTPN12 RSBN1L APTR PHTF2 TMEM60 MAGI2 MAGI2-AS3 CACNA2D1 SEMA3D ELAPOR2 TMEM243
CROT TP53TG1 ENSG00000273623 ENSG00000276185 ABCB4 RUNDC3B DBF4 SLC25A40 SRI AC003991.1 ZNF804B STEAP1 CFAP69 ENSG00000289836 CDK14 AC002456.1 FZD1 AKAP9 ANKIB1 KRIT1 ENSG00000285953 ENSG00000289027 PEX1 RBM48 FAM133B
CDK6 CALCR TFPI2 ENSG00000234695 BET1 DYNC1I1 SLC25A13 SEM1 DLX6 DLX5 SDHAF3 ASNS CCZ1P1 ENSG00000284707 LMTK2 BHLHA15 TECPR1 BAIAP2L1 NPTX2 ENSG00000288889 TMEM130 SMURF1 ARPC1B PDAP1 BUD31
PTCD1 CPSF4 ATP5MF ATP5MF-PTCD1 ZNF789 ZNF394 ZKSCAN5 TRIM4 ZKSCAN1 ZSCAN21 ZNF3 MCM7 AP4M1 TAF6 CNPY4 MBLAC1 AC073842.2 LAMTOR4 ENSG00000288976 TRAPPC14 STAG3 GPC2 CASTOR3P PMS2P1 ENSG00000272752
ENSG00000290682 ZCWPW1 MEPCE PPP1R35 PPP1R35-AS1 TSC22D4 NYAP1 AC092849.3 AGFG2 LRCH4 FBXO24 MOSPD3 TFR2 ACTL6B GNB2 POP7 EPHB4 TRIP6 MIR6875 SRRT UFSP1 ACHE TRIM56 AP1S1 VGF
PLOD3 ZNHIT1 FIS1 COL26A1 SH2B2 ORAI2 POLR2J FAM185A AC105052.5 FBXL13 ARMC10 NAPEPLD DPY19L2P2 ORC5 ENSG00000228393 KMT2E ENSG00000239569 PUS7 SYPL1 NAMPT NAMPT-AS1 CCDC71L PRKAR2B HBP1 DUS4L
COG5 DUS4L-BCAP29 BCAP29 AC004839.2 CBLL1 CBLL1-AS1 DLD LAMB1 NRCAM PNPLA8 IMMP2L DOCK4 ZNF277 IFRD1 LOC128031837 ENSG00000288640 TMEM168 SAMTOR SMIM30 ENSG00000289630 FOXP2 CAV2 CAV2-DT CAV1 MET
ANKRD7 TSPAN12 ING3 FAM3C AASS ENSG00000234418 FEZF1 FEZF1-AS1 CADPS2 IQUB NDUFA5 GPR37 POT1 ENSG00000224897 GRM8 GCC1 SND1 ENSG00000240790 ENSG00000292309 RBM28 RNU7-27P HILPDA HILPDA-AS1 ENSG00000273184 METTL2B
ENSG00000273270 CALU CCDC136 IRF5 SMO AHCYL2 STRIP2 SMKR1 LOC105375501 ENSG00000290319 UBE2H ENSG00000244036 KLHDC10 TMEM209 SSMEM1 CEP41 COPG2 AC234644.2 LINC-PINT MKLN1 MKLN1-AS PLXNA4 CHCHD3 RNU6-92P EXOC4
AKR1B1 AGBL3 CYREN AC083862.3 CNOT4 STMP1 MTPN CREB3L2 TRIM24 ZC3HAV1 LUC7L2 AC083880.1 KLRG2 CLEC2L PARP12 SLC37A3 ADCK2 NDUFB2 NDUFB2-AS1 BRAF MRPS33 TMEM178B GSTK1 CASP2 ENSG00000231840
FAM131B ZYX FAM131B-AS2 TCAF1 TPK1 CNTNAP2 CUL1 AC005229.4 EZH2 PDIA4 ZNF398 ZNF425 RN7SL521P ZNF212 LOC155060 ZNF767P KRABD3 ZNF862 ATP6V0E2 ATP6V0E2-AS1 ACTR3C LRRC61 ENSG00000188707 ZNF775 ABCB8
CDK5 SLC4A2 TMUB1 AGAP3 GBX1 ABCF2 ABCF2-H2BK1 SMARCD3 AC005486.1 NUB1 WDR86 WDR86-AS1 RHEB KMT2C LINC01003 PAXIP1 PAXIP1-DT EN2 EN2-DT CNPY1 AC008060.2 RBM33 RBM33-DT AC009403.2 RNF32
RNF32-DT LMBR1 UBE3C NCAPG2 ESYT2 DYNC2I1 VIPR2 ZNF596 ENSG00000223508 AC004908.2 FBXO25 TDRP ERICH1 CLN8 KBTBD11-OT1 ARHGEF10 MCPH1 MCPH1-DT AGPAT5 ENSG00000249898 GS1-24F4.2 XKR5 FAM86B3P CLDN23 ERI1
PPP1R3B TNKS MSRA ENSG00000260093 AC034111.2 SOX7 ENSG00000253695 PINX1 ENSG00000269954 GATA4 NEIL2 FDFT1 AC069185.1 CTSB FAM86B1 AC145124.1 LONRF1 TRMT9B DLC1 TUSC3 FGF20 ZDHHC2 VPS37A CNOT7 MTMR7
PDGFRL MTUS1 MTUS1-DT PCM1 ASAH1 ENSG00000245281 NAT1 SH2D4A CSGALNACT1 INTS10 NUDT18 REEP4 BMP1 POLR3D MIR320A SLC39A14 PPP3CC C8orf58 BIN3 LOC105379321 RHOBTB2 TNFRSF10B TNFRSF10B-AS1 TNFRSF10D CHMP7
LOXL2 SLC25A37 STC1 NEFM AF106564.1 AC107373.2 AC107373.3 EBF2 BNIP3L SDAD1P1 DPYSL2 PNMA2 TRIM35 PTK2B EPHX2 CLU ESCO2 RNU6-1276P PBK LOC100130612 ELP3 ZNF395 EXTL3 EXTL3-AS1 KIF13B
DUSP4 ENSG00000285601 DCTN6 DCTN6-DT RBPMS RBPMS-AS1 GTF2E2 GSR UBXN8 TEX15 WRN PURG ENSG00000247134 POFUT3 MAK16 RNF122 ZNF703 ERLIN2 LOC102723701 PLPBP BRF2 RAB11FIP1 EIF4EBP1 BAG4 LSM1
NSD3 AC087623.2 FGFR1 PLEKHA2 ADAM9 TM2D2 GOLGA7 GINS4 KAT6A ENSG00000271938 ENSG00000289603 POLB RNF170 HOOK3 MIR4469 FNTA POMK HGSNAT ASNSP1 SPIDR CEBPD MCM4 PRKDC PCMTD1 ENSG00000228801
ALKAL1 RB1CC1 ENSG00000288818 ATP6V1H RGS20 TCEA1 MRPL15 XKR4 TGS1 TMEM68 RPS20 SNORD54 ENSG00000253603 BPNT2 FAM110B SDCBP TOX-DT TOX RAB2A ENSG00000251396 ASPH MIR4470 GGH YTHDF3 ENSG00000270673
MTFR1 PDE7A ENSG00000272192 RRS1 RRS1-DT ADHFE1 ENSG00000285791 AC009879.4 MYBL1 SGK3 ENSG00000245910 TCF24 CSPP1 COPS5 ARFGEF1 ARFGEF1-DT SLCO5A1 SLCO5A1-AS1 TRAM1 LACTB2-AS1 LACTB2 XKR9 ENSG00000285579 MSC MSC-AS1
TRPA1 KCNB2 TERF1 STAU2 UBE2W ENSG00000258677 ENSG00000286113 ELOC JPH1 GDAP1 AC103952.1 CASC9 HNF4G PEX2 ENSG00000288756 ZC2HC1A ENSG00000286675 HEY1 LINC01607 ZBTB10 FABP5 ENSG00000254027 IMPA1 ZFAND1 CHMP4C
LRRCC1 E2F5 AC011773.1 ENSG00000260493 RBIS CA13 ENSG00000258256 WWP1 RMDN1 RIPK2 PARAIL OSGIN2 CALB1 TMEM64 LOC124906712 C8orf88 PIP4P2 RUNX1T1 TRIQK PDP1 VIRMA VIRMA-DT ESRP1 DPY19L4 INTS8
NDUFAF6 CCNE2 PLEKHF2 SDC2 CPQ MTDH AP002982.2 MATN2 RPL30 ENSG00000288752 POP1 RIDA NIPAL2 OSR2 AC016877.3 VPS13B VPS13B-DT POLR2K SPAG1 RNF19A ANKRD46 PABPC1 YWHAZ ENSG00000253395 ZNF706
RRM2B ENSG00000246263 UBR5 KLF10 LOC101927245 ENSG00000253669 AZIN1 ENSG00000253320 ENSG00000289653 ATP6V1C1 AP003550.1 SLC25A32 DCAF13 ENSG00000253477 OXR1 EIF3E EMC2 TMEM74 EBAG9 EBAG9UORF SYBU ENSG00000248050 EIF3H UTP23 AARD
MED30 EXT1 SAMD12 ENSG00000281641 MAL2 CCN3 TAF2 AP005717.2 DSCC1 DEPTOR ENSG00000245330 COL14A1 HAS2 HAS2-AS1 ZHX2 ENSG00000272384 DERL1 TBC1D31 AC068228.3 C8orf76 ZHX1 ATAD2 NTAQ1 FBXO32 FAM91A1
TMEM65 RNF139 RNF139-DT MTSS1 SQLE SQLE-DT TRIB1 LRATD2 ENSG00000253438 CYRIB ENSG00000253720 ASAP1 PHF20L1 NDRG1 ST3GAL1 ENSG00000261220 ENSG00000289050 ZFAT AC083843.2 ENSG00000289405 KCNK9 TRAPPC9 CHRAC1 AGO2 ENSG00000280303
PTK2 DENND3 DENND3-AS1 ARC ENSG00000289411 JRK THEM6 AC108002.1 LYNX1 LYNX1-SLURP2 LY6E ENSG00000247317 LY6S-AS1 ZFP41 ENSG00000264668 GLI4 ZNF696 ENSG00000272172 TOP1MT MAFA ZC3H3 RN7SKP175 AC067930.8 MROH6 NAPRT
AC067930.1 ENSG00000279605 PYCR3 GFUS ZNF623 SACK1H IQANK1 SCRIB PUF60 ENSG00000287222 NRBP2 EPPK1 PLEC GRINA GPAA1 CYC1 SHARPIN MAF1 HGH1 MROH1 DGAT1 SLC52A2 FBXL6 CPSF1 AC233992.3
VPS28 TONSL ZFTRAF1 AC084125.1 PPP1R16A SLC33A2 LRRC24 C8orf82 ZNF251 ZNF34 RPL8 MIR6850 ZNF517 ZNF7 COMMD5 ZNF250 ZNF16 C8orf33 KANK1 LOC124902108 DMRT3 SMARCA2 VLDLR VLDLR-AS1 SLC1A1
CDC37L1 CDC37L1-DT RCL1 PLGRKT CD274 RIC1 INCR1 BRD10 MIR4665 RANBP6 UHRF2 GLDC MAHAC LINC02851 PTPRD-AS1 ENSG00000288876 NFIB ZDHHC21 TTC39B SNAPC3 PSIP1 BNC2 CNTLN SH3GL2 SAXO1
RRAGA DENND4C RPS6 ACER2 AL391834.3 MLLT3 FOCAD FOCAD-AS1 KLHL9 MTAP ENSG00000264545 CDKN2A CDKN2B-AS1 AL449423.1 CDKN2B DMRTA1 ELAVL2 TUSC1 IFT74 PLAA C9orf72 ACO1 TOPORS TZMP1 ENSG00000288684
NDUFB6 DNAJA1 APTX SMU1 B4GALT1 B4GALT1-AS1 CHMP5 BAG1 NFX1 AQP3 NOL6 ANKRD18B UBE2R2 UBAP2 RN7SKP114 ENSG00000288949 UBAP1 NUDT2 KIF24 MYORG DNAI1 FAM219A ENHO RPP25L SIGMAR1
GALT ENSG00000258728 IL11RA LOC730098 AL162231.2 ENSG00000261215 DNAJB5 DNAJB5-DT FANCG PIGO PIGO-AS1 ATOSB UNC13B RUSC2 TESK1 ENSG00000288586 LOC101926948 ARHGEF39 TPM2 CREB3 TLN1 MIR6853 GBA2 RGP1 SPAG8
TMEM8B HINT2 FAM221B ENSG00000285645 RECK GLIPR2 CLTA GNE GRHPR ZBTB5 POLR1E FBXO10 TOMM5 ENSG00000256966 DCAF10 SLC25A51 ENSG00000255872 SHB ALDH1B1 ENSG00000180071 ENSG00000204860 BX255923.1 PGM5P2 LOC105376060 RNA5SP283
LINC01410 AL512625.3 ENSG00000184523 AL512625.2 PGM5 PIP5K1B PABIR1 TJP2 ENTREP1 PTAR1 SMC5 ENSG00000268364 ENSG00000289159 CEMIP2 ABHD17B C9orf85 ZFAND5 ENSG00000288865 RORB TRPM6 CARNMT1 NMRK1 OSTF1 PCSK5 RFK
GCNT1 VPS13A VPS13A-AS1 GNAQ CEP78 ENSG00000289440 TLE4 TLE1 TLE1-DT RASEF AL499602.1 FRMD3 IDNK GKAP1 LOC124900638 KIF27 QNG1 HNRNPK RMI1 AGTPBP1 AL353743.2 KIF27P2 NAA35 ISCA1 TUT7
DAPK1 CDK20 SPIN1 LOC124902204 NXNL2 CKS2 SECISBP2 SEMA4D GADD45G ENSG00000285907 DIRAS2 SYK AUH ROR2 SPTLC1 IPPK BICD2 CARD19 LOC101927993 NINJ1 ENSG00000289031 MIRLET7A1HG ZNF169 LINC02603 SLC71A2
AOPEP AL157936.1 PTCH1 ERCC6L2-AS1 ERCC6L2 ZNF367 HABP4 CDC14B ZNF510 ZNF782 SLC71A3P CTSV AL590705.1 ENSG00000254483 SUGT1P4-STRA6LP TSTD2 NCBP1 ANP32B NANS TRIM14 CORO2A TBC1D2 TGFBR1 NR4A3 STX17
ENSG00000255145 ERP44 INVS TEX10 TMEFF1 ALDOB ENSG00000270982 RNF20 PGAP4 NIPSNAP3A NIPSNAP3B SLC44A1 FSD1L RAD23B KLF4 ENSG00000289987 TMEM245 PALM2AKAP2 TXN LPAR1 PTGR1 GNG10 UGCG PTBP3 HSDL2
INIP SNX30 SNX30-DT ZNF883 ENSG00000291094 SLC31A2 FKBP15 SLC31A1 PRPF4 CDC26 WDR31 HDHD3 ALAD POLE3 C9orf43 RGS3 WHRN ATP6V1G1 TMEM268 TNC TRIM32 ASTN2 CDK5RAP2 MEGF9 FBXW2
B3GALT9 PHF19 C5 CNTRL RAB14 GSN STOM LOC102723324 TTLL11 LHX6 RBM18 MRRF PDCL RC3H2 ZBTB26 RABGAP1 ENSG00000286718 LHX2 PSMB7 ADGRD2 NR6A1 RPL35 ARPC5L ENSG00000289285 SCAI
RABEPK HSPA5 HSPA5-DT ENSG00000229582 ZBTB43 ZBTB34 RALGPS1 SLC2A8 NIBAN2 STXBP1 TTC16 PTRH1 TOR2A SH2D3C AL162586.2 CDK9 MIR3960 MIR2861 FPGS AK1 ST6GALNAC4 PIP5KL1 DPM2 EEIG1 SLC25A25
NAIF1 PTGES2 PTGES2-DT BBLN CIZ1 GOLGA2 SWI5 URM1 ODF2 GLE1 SPTAN1 LOC101929270 DYNC2I2 SET ENSG00000234705 PKN3 ZDHHC12 ENSG00000223478 ZER1 TBC1D13 SPOUT1 PHYHD1 NUP188 DOLK SH3GLB2
MIGA2 DOLPP1 AL592211.2 CRAT PTPA AL161785.2 ENSG00000204055 IER5L LINC01503 AL353803.4 LOC124900275 NTMT1 C9orf50 ASB6 PRRX2 PTGES TOR1B TOR1A C9orf78 USP20 ENSG00000288956 GPR107 ENSG00000289226 FUBP3 EXOSC2
ABL1 LOC128092248 FIBCD1 AIF1L NUP214 ENSG00000289000 PRRC2B UCK1 SETX GTF3C5 LOC105376306 RALGDS SURF6 MED22 RPL7A SURF4 STKLD1 REXO4 CACFD1 SLC2A6 SARDH VAV2 BRD3OS BRD3 RNU6ATAC
COL5A1 MRPS2 PIERCE1 CAMSAP1 ENSG00000238058 UBAC1 LINC02846 TMEM250 QSOX2 DNLZ PMPCA ENTR1 INPP5E SEC16A C9orf163 NOTCH1 NALT1 MIR4674 AGPAT2 TMEM141 ENSG00000272896 ENSG00000272679 RABL6 AJM1 EDF1
TRAF2 MIR4479 FBXW5 C8G ENSG00000148362 CLIC3 ABCA2 NPDC1 ENTPD2 SAPCD2 MAN1B1 MAN1B1-DT GRIN1 MIR3621 SSNA1 ANAPC2 TPRN TMEM203 NDOR1 RNF229 TUBB4B NELFB NRARP EXD3 NOXA1
ENTPD8 NSMF PNPLA7 MRPL41 DPH7 ZMYND19 EHMT1 ARRDC1-AS1 ENSG00000237419 PLCXD1 GTPBP6 PPP2R3B AL732314.6 SLC25A6 ENSG00000236017 ENSG00000169093 AKAP17A CD99P1 MIR6089 LINC03112 CD99 TBL1X HCCS HCCS-DT PRPS2
TCEANC RAB9A OFD1 TRAPPC2 GPM6B GEMIN8 MOSPD2 FANCB PIR CLTRN ENSG00000285602 CA5BP1 CA5B ZRSR2 AP1S2 CTPS2 SYAP1 TXLNG RBBP7 NHS SCML1 RAI2 SCML2 CDKL5 PHKA2
ENSG00000286724 PDHA1 SH3KBP1 BCLAF3 EIF1AX RPS6KA3 SMS ACOT9 SAT1 SAT1-DT LOC127933115 CXorf58 APOO KLHL15 ZFX ZFX-AS1 POLA1 GK TAB3 TMEM47 PRRG1 ENSG00000250349 LANCL3 XK DYNLT3
SRPX LOC124905176 ENSG00000238123 BCOR ATP6AP2 MED14 ENSG00000234636 USP9X ENSG00000223714 DDX3X CASK MAOA FUNDC1 KDM6A ENSG00000231566 KRABD4 CHST7 RP2 JADE3 ENSG00000288759 NDUFB11 RBM10 UBA1 CDK16 USP11
ZNF41 ENSG00000196741 ARAF ENSG00000289890 TIMP1 ELK1 UXT UXT-AS1 ZNF81 ZNF630 AC244636.3 PORCN PORCN-DT EBP ENSG00000286268 TBC1D25 WDR13 WAS SUV39H1 AC231533.1 HDAC6 PIM2 OTUD5 RNU6-722P ENSG00000288908
TFE3 CCDC120 PRAF2 WDR45 ENSG00000288053 GPKOW ENSG00000289245 MAGIX PLP2 PRICKLE3 PPP1R3F ENSG00000286181 ENSG00000290184 USP27X-DT USP27X CLCN5 DGKK NUDT10 MAGED1 FAM156A TSPYL2 SMC1A RIBC1 HSD17B10 HUWE1
PHF8 FAM120C WNK3 MAGED2 TRO APEX2 USP51 ENSG00000288739 RRAGB ENSG00000227486 UBQLN2 SPIN3 SPIN4 AMER1 AL356317.2 STARD8 EFNB1 PJA1 EDA IGBP1 KIF4A PDZD11 LOC105373244 DLG3 DLG3-AS1
FOXO4 ZMYM3 NONO OGT NHSL2 ERCC6L RPS4X FTX ENSG00000277922 SLC16A2 UPRT ATRX MAGT1 TAF9B BRWD3 LOC124905202 RPS6KA6 APOOL SYTL4 CSTF2 TRMT2B CENPI BTK RPL36A RPL36A-HNRNPH2
ARMCX3 ARMCX2 ZMAT1 TMSB15A GPRASP1 GPRASP2 ARMCX5-GPRASP2 BEX1 BEX4 TCEAL8 BEX2 TCEAL3 TCEAL1 TMSB15B ENSG00000231728 ENSG00000288597 ZCCHC18 SLC25A53 FAM199X ESX1 RADX RNF128 TBC1D8B MORC4 PRPS1
ENSG00000289923 TSC22D3 NCBP2L COL4A5 COL4A6 IRS4 ENSG00000237863 ACSL4 ENSG00000289365 TMEM164 ALG13 AMOT LRCH2 PLS3 DANT2 WDR44 DOCK11 IL13RA1 LONRF3 PGRMC1 SLC25A5 SLC25A5-AS1 UBE2A SEPTIN6 ENSG00000279601
SOWAHD UPF3B LAMP2 CUL4B MCTS1 C1GALT1C1 MEMO1P4 STAG2 ENSG00000232412 APLN ZDHHC9 ENSG00000235189 BCORL1 ZNF280C SLC25A14 ENSG00000274775 ENSG00000290740 ENOX2 IGSF1 FIRRE STK26 RAP2C RAP2C-AS1 GPC4 PHF6
HPRT1 LINC00629 PABIR3 PABIR2 MOSPD1 RTL8B RTL8C RTL8A SMIM10L2B ZNF449 ZNF75D SMIM10L2A INTS6L INTS6L-AS1 HTATSF1 RBMX ENSG00000291054 FGF13 HAPSTR2 LINC00632 LDOC1 SPANXA2-OT1 FMR1 FMR1-AS1 ENSG00000274086
IDS EOLA1-DT EOLA2 EOLA2-DT MAMLD1 MTM1 CD99L2 VMA21 AF274853.1 GABRE GABRQ NSDHL CETN2 LOC105373373 TREX2 HAUS7 ENSG00000260081 CCNQ DUSP9 SLC6A8 ABCD1 BCAP31 IDH3G SSR4 PDZD4
L1CAM NAA10 HCFC1 MECP2 FLNA EMD ATP6AP1 ATP6AP1-DT GDI1 LAGE3 UBL4A SLC10A3 FAM3A G6PD IKBKG DKC1 MPP1 FUNDC2 CMC4 BRCC3 MTCP1 RAB39B SPRY3
